Drug Eruptions
Homo sapiens, Harmonizome dataset CTD Gene-Disease Associations

Link: http://ctdbase.org/detail.go?type=disease&acc=MESH:D003875
Set type: disease
Association: gene-disease associations by manual literature curation
Measurement: association by literature curation

Genes (1003):
HLA-DQB1 FCER1A C4B HLA-B IL18 APOC2 APOC3 TAC1 CYP1A1 APOA1 MPO MTHFR HLA-DPB1 CYP2E1 KNG1 IL4 ALOX5 TTR TNF CYP3A4 IL6 ABCB1 IL1B CXCL8 CASP3
ABCB11 IFNG PTGS2 CYP2C9 IL10 BCL2 CCL2 ABCC2 BAX CAT DDIT3 JUN NOS2 ALB HMOX1 SLC22A7 CYP1A2 CDKN1A CYP2D6 RELA NFKB1 VEGFA CASP9 SLC22A2 TP53
MYC GSTP1 ABCC3 SOD2 FOS UGT1A1 COL1A1 PPARG MAPK3 MAPK1 ICAM1 BCL2L1 SLC22A1 MMP2 AGT FAS TGFB1 IL2 CCND1 CCL3 CASP8 ABCC4 MAPK14 REN EGFR
MMP9 PARP1 AKT1 NR3C1 STAT3 CTNNB1 IL1A SELL VCAM1 BIRC5 IGF1 TIMP2 NFKBIA EGR1 GSK3B HPGD G6PD EDN1 NQO1 BID FASLG PTGS1 ABCC1 GADD45A SLC22A6
UGT1A6 PCNA CDKN1B CFLAR KCNH2 ABCG2 IL5 CYCS E2F1 GCLC PPARA PGD SLC22A8 NR1I2 CCNB1 MMP3 NOS3 LEP TNFRSF10B TNFSF10 ATP2A2 MAPK8 S100A8 TGFA SLC22A3
GCLM HSPA5 BCL2L11 CXCL1 GSTT1 IGF1R ATF3 DHFR RB1 SPP1 TIMP1 FASN S100A9 MMP1 COL3A1 GSTM1 SOD1 CXCL10 H2AX APP CYP2C19 ACTA2 EGF CYP2B6 MCL1
GPT CDK2 PMAIP1 DUSP1 CASP7 NAT2 CD36 CREB1 INS BAD ME1 CCL5 UGT1A10 CLU MMP13 F3 NFE2L2 UGT1A8 TXNRD1 XIAP CXCL2 FOSL2 EIF2S1 IL12B MDM2
SLC2A3 CRP CDK4 ASNS HSPB1 CYP1B1 POR PPP3CA BAK1 SLC22A5 JUND XDH CCNA2 FGF2 SLC22A9 DEPP1 HBEGF NUPR1 PLA2G4A ERBB2 GLUL PPARGC1A TIMP3 CALCA UGT2B17
DPYD HSPA1A SERPINE1 BDNF HIF1A MAP2K2 CYP3A5 AIFM1 CDK1 SLCO2B1 CCNE1 CTSL GDF15 CCND3 CX3CL1 CYP2C8 STAT1 NPY TGFB2 NPPA VIM NR0B2 GSTA2 GSR TYMS
CEBPA UNG UGT1A3 RXRA COL18A1 FN1 ABCA1 ACIN1 ADIPOQ BNIP3 CTSB IGFBP1 CASP6 PLIN2 BMP2K PKM TNFRSF1A DNASE1 LPL CDH1 NAMPT MKI67 SLC2A1 CSNK2A1 EIF2AK3
NPPB POMC INHBA COL1A2 CCNE2 OAT ABCB4 STAT5B NR1I3 FDFT1 SLC2A4 GPX3 TBX21 AZIN1 CEBPB SPARC IGFBP3 SLC22A11 SNCA ALDH1A1 UGT2B7 XBP1 IL12A IFIT2 FADS2
TNFAIP3 SRC EIF5 PRKCE ATF4 CREM ITGB1 CPT1A G0S2 NGF MAP2K1 FKBP1B HSD11B2 TOB1 BBC3 EIF2A CD44 ARNT ADRB1 CCN2 SLC10A1 SCD NGFR RPS6KB1 GAPDH
MAPK9 GNAI2 HPRT1 CYP19A1 APOE TLR4 MAPKAPK2 ANGPTL4 IRS1 CD86 HMGB1 IL3 TAGLN GFAP GNAS F2 HRAS PPP1R15A MXD1 NR2F2 INHBE SAT1 BMP4 CSF2 ACACB
VDR ADRB2 KDR ODC1 MAP3K5 DCT PDGFA STAR PPARD CXCR4 CCND2 SDC2 LAMC2 LPIN1 CASP2 GSTM2 CALR PDGFB HGF GPX1 AHR MAFF UGT1A7 SLCO2A1 MCM7
ID2 CHRNA4 ENPP1 EIF4A1 CAV1 PDE4B TPD52 BTG1 KLF4 SLC1A2 GPX2 FOXO1 PTK2 CHKA FABP4 UCP2 CYBA ADM ALDOA RAC1 AKR1C3 PLAT CHUK ELF3 CYP7A1
NRP1 MSMO1 AR BIRC2 KEAP1 TDG S100A10 SRM MAP3K1 RAD50 F13A1 RRM2 DNMT1 CCN1 INSR TUBA1A EIF4E NCOA3 DFFA RPS6KA3 MMP14 PRLR ATF6 TK1 SLC16A1
PLTP ADH4 PPM1B FKBP5 CDC25A EDNRB ESR1 PPP1CB TEK HTRA1 EIF4EBP1 HSPD1 ALPL TGFBR1 TRPV6 HPCAL1 IL1R1 CD47 SELE MTOR S1PR1 TJP1 LDLR BUB1 ERN1
G6PC1 IKBKB PCK1 NR5A2 ASL UGT1A4 CAPRIN1 GSTA1 HSD17B4 DNAJB4 LYN CES2 RBL1 SELP LGALS3 FST NET1 ATF5 RCAN1 LHB CCL20 DNAJA1 PIM1 CHEK1 FADD
MGLL CYP3A7 HSPH1 ATM HSPA8 TNFRSF10A CYP26A1 TNFSF11 LDHA DUT CDC25B ATP1A1 LIPG FAIM DNAJC3 STMN1 ENC1 CYP24A1 EHHADH APAF1 EPO ENPP2 HNF4A ANXA2 THBS1
KPNB1 PDPK1 NFKBIZ STAT5A CYBB ORM1 IL2RA APOA4 DCXR TYMP AKR1C1 ATP6V1A MGP NAT1 FABP1 CCNG1 PRKCD NOX4 DNAJB9 ITPR1 ACOX2 TFRC GH1 TIMM17A IFIT1
IL13 IER3 SREBF1 ANGPT2 ZBTB16 FMO2 EFNA1 ACADM ITGAM ARL4C FBXO9 BACH1 UGCG ACOT1 HSPE1 ANXA1 CCNB2 UGT1A9 SLC19A1 BCLAF1 MBP RHOB FMO1 HERPUD1 PECAM1
SLC37A1 IQCB1 NR2F1 IL1RN RXRG GPLD1 KRT23 CLTB GUCY1B1 BARD1 MT1X C1S ADRB3 CAPN2 FOSB CCL4 ADRA2A HNRNPAB ACTG2 ARHGEF3 WIPI1 RBM17 TRIM38 ABL1 GPNMB
TXN FABP2 NRAS SULT2A1 MARVELD3 NCF1 BST2 SERPINA3 ABCD3 OSMR BDKRB1 GSTT2 GATA3 PDK4 SLC3A2 IRF1 CMPK2 CALM1 PSAP ASAH1 SFTPB GSTO1 GRN SERPINH1 PLAUR
STAT6 SLC25A4 DACT1 FGL1 GNG4 CYP2U1 FSHB TRIB3 LCN2 ITGA2 PDCD4 PIK3R1 CDK6 HMGCS1 MGMT GSTM3 ARHGEF7 ALAS2 COL11A1 DCN JAK1 PAK6 BBOX1 TXN2 ECE1
MYH7 PRL XRCC5 CD14 HSD17B11 CDKN2D TPI1 PTEN PHLDA2 MMP10 DDIT4 SERPINB2 PHB1 ABCG5 DHCR24 SDS GARS1 PCTP TFAP2A PENK RAD51 CA2 ANXA3 TRIB1 CLPX
EIF1AX TGFB3 LRAT ZEB2 SERBP1 SQSTM1 ETS2 MYH6 VCAN FZD6 HSP90AA1 S100A4 EPAS1 PTMS POU2F1 SLCO1B1 PBX1 CDA APLP2 AKR7A3 HMGB2 GAD1 CCR2 GSN ADORA2A
ZEB1 RGS16 CKM TGIF1 UQCR11 AGO4 APOB GADD45B TGM2 MTHFD2 ZWINT SLC27A2 KCNJ2 ENPEP ACTA1 PLAU CDC6 PRDX1 PROS1 NRIP1 CYP4A11 SMARCA5 NIBAN1 PIR FOXM1
B2M LSS PRC1 SFPQ DNAJC6 SLC23A2 DPYSL2 PGRMC1 FGA PPP2R1B SATB1 MAD2L1 BMP7 SRXN1 FDPS ISYNA1 ENTPD5 CCNF LAMC1 EIF4A2 MSH6 BGN MT1A THRA GGT1
RAF1 BNIP2 VASN TKT ACVR1B HDC FBXL3 IRF9 TXNRD2 PTGDS DGAT2 INSIG1 IHH PEX11A FGF12 DNAJB1 ATP8B1 TSC22D1 HAT1 HSPA1B BRCA1 BIRC3 ANXA4 ABCC6 F2R
DYNLL1 CIDEC DNAJB6 PFKFB3 ASS1 RPS6KA1 IFITM1 E2F2 AMMECR1L PKNOX2 HMGN1 E2F5 LY6D SOCS3 CD83 ARC HMGCS2 NR4A2 PLSCR1 PPL EFEMP1 PA2G4 ATG5 PRKCA CTH
SPHK1 UCP1 FYN BDKRB2 AREG NUP88 SEC31A TGOLN2 EFHD2 ARPP19 CDC27 PRDM2 FGD4 PLK4 HOOK1 AKT2 PDIA6 OBP2A CD55 TMPO CBS SQLE AVP MAPKAPK3 CPN1
TJP3 ACOT4 RAI14 EGR2 ADORA1 SKP2 SERPINC1 PRDX2 GAS6 TRADD LMCD1 NINJ1 TFF3 IGFBP5 PRPF18 CUBN TGFBI ELF2 PTK2B ADAT2 ADCY6 UCK2 CDKN2A PAWR PRNP
WARS1 TFDP1 SNAI2 PGF ADORA2B LDHB COL4A1 SP1 OLFM3 CLDN1 NUCB2 JUNB GJA4 CUL3 CFTR TARS1 ABCA6 EEF1A1 PKLR IL6ST PSMB9 CAMK2B IL4R FMO5 HMGCR
PDGFRB COL2A1 C3 COX6A1 ECH1 MARCKS GRK3 PGM3 PFN1 CDC42 GUSB RAB30 DRD2 GEM SERPINF1 POSTN PSAT1 HSD11B1 FAM110C SLC51B TPMT H1-10 SLC8A1 SLC7A5 NR3C2
DPP4 ARG1 IKZF4 GJA1 MCM5 PTGES MFGE8 SLC22A4 NOL3 APOA2 FMO3 PLA2G12A TSLP SPTLC2 P4HA2 SON ACO2 PIK3CA KIDINS220 EYA2 OSBPL8 FOSL1 PRKCB RELN SERPINE2
NUCLEOLIN AHNAK CXCL14 TNFAIP6 TNFRSF11B ELOVL3 PKP2 PPM1A ALDH3A2 GABRB3 PPP1R12A PML GLUD1 MYBL2 CXCL5 SERPINA1 ALDH2 ATP7A S100A11 EIF5A COL6A3 LIFR LIN7B NAP1L5 BAAT
PSIP1 GFRA2 ZCCHC24 GRINA KCNK1 FZD4 TCF3 LHX6 KDM5A ATP2A1 RHOQ PCOLCE EFNB1 UGT3A1 KRT18 CP CYP27A1 GHR THRSP ABCG8 PTGER3 INMT PPAT MEOX2 IL17RB
SEMA3C ADIPOR2 YWHAE SNX9 FMO4 MTF2 PDE8A TRIM14 CLIC1 MAPK11 SLC16A10 FGB GART SMAD2 CBLB HSD3B2 DDR1 TCF7L2 MYO5A IFIT3 ECI1 SLC7A11 BHLHE40 ELOVL6 ALCAM
DDX51 SLC6A3 RIPK2 SERPINA6 PINK1 LHFPL2 EIF3A NR2F6 LGALS8 CPSF6 ST13 GZMA OAZ2 GAB2 SH3YL1 LYSMD2 KIFAP3 BAZ1A MUC5AC NR4A1 VCL C1QB ACSS2 DSC2 RPA2
DHRS2 SLC46A1 KRT8 PDGFRA CYP4B1 AKAP12 SKI POU3F1 HEXIM1 CERT1 IFRD1 CITED2 PCSK6 NAT8 SLC31A1 EIF3B MAP4K4 TPM2 SCN5A NDUFS1 CDK7 SLCO4A1 CAPN1 FAAH ACOX1
UBE2C MCM2 ASB7
